Organism: Homo sapiens
Source: miEAA, miRPathDB GO Molecular function mature

microRNAs (1):
- hsa-miR-1238-3p

microRNA set: rRNA (guanine) methyltransferase activity
